Orthostatic hypotension due to autonomic dysfunction
Homo sapiens, Human Phenotype Ontology gene annotations

Identifier: HP:0004926
Parent terms: is a Orthostatic hypotension

Genes with this phenotype in their diseases (15):
- ARSA (arylsulfatase A): Metachromatic leukodystrophy, adult form (ORPHA:309271, very rare)
- COQ2 (coenzyme Q2, polyprenyltransferase): Multiple system atrophy, cerebellar type (ORPHA:227510, frequent); Multiple system atrophy, parkinsonian type (ORPHA:98933, frequent)
- DNAJC13 (DnaJ heat shock protein family (Hsp40) member C13): Hereditary late-onset Parkinson disease (ORPHA:411602, occasional)
- EIF4G1 (eukaryotic translation initiation factor 4 gamma 1): Hereditary late-onset Parkinson disease (ORPHA:411602, occasional)
- GBA1 (glucosylceramidase beta 1): Hereditary late-onset Parkinson disease (ORPHA:411602, occasional)
- GIGYF2 (GRB10 interacting GYF protein 2): Hereditary late-onset Parkinson disease (ORPHA:411602, occasional)
- GSN (gelsolin): AGel amyloidosis (ORPHA:85448, occasional)
- LEP (leptin): Obesity due to congenital leptin deficiency (ORPHA:66628, frequent)
- LEPR (leptin receptor): Obesity due to leptin receptor gene deficiency (ORPHA:179494, frequent)
- LRRK2 (leucine rich repeat kinase 2): Hereditary late-onset Parkinson disease (ORPHA:411602, occasional)
- NTRK1 (neurotrophic receptor tyrosine kinase 1): Hereditary sensory and autonomic neuropathy type 4 (ORPHA:642, occasional)
- PSAP (prosaposin): Metachromatic leukodystrophy, adult form (ORPHA:309271, very rare)
- SNCA (synuclein alpha): Hereditary late-onset Parkinson disease (ORPHA:411602, occasional)
- TTR (transthyretin): amyloidosis, hereditary systemic 1 (OMIM:105210)
- VPS35 (VPS35 retromer complex component): Hereditary late-onset Parkinson disease (ORPHA:411602, occasional)
